Organism: Homo sapiens
Source: Gene Ontology annotations
Aspect: molecular function
Evidence codes: IBA biological aspect of ancestor; IDA direct assay; IEA electronic annotation; ISS sequence or structural similarity; NAS non-traceable author statement; TAS traceable author statement

Genes annotated directly (7):
- HS3ST2: enables, IDA PMID:9988768; TAS; IEA; IBA
- HS3ST3A1: enables, IDA PMID:15304505; IDA PMID:9988768; TAS; IEA; 1 more
- HS3ST5: enables, IDA PMID:12138164; IDA PMID:12740361; IDA (part of heparan sulfate proteoglycan biosynthetic process) PMID:12907690; TAS; 2 more
- HS3ST6: enables, TAS; IEA; ISS; IBA
- HS3ST3B1: enables, TAS PMID:9988767; IDA PMID:9988768; TAS; IEA; 1 more
- HS3ST1: enables, IDA PMID:8900198; IDA PMID:9988768; TAS; IEA; 1 more
- HS3ST4: enables, IDA PMID:34351732; NAS PMID:9988767; IBA; IEA

GO term: [heparan sulfate]-glucosamine 3-sulfotransferase activity
Catalysis of the reaction: alpha-D-glucosaminyl-[heparan sulfate](n) + 3'-phosphoadenylyl sulfate = 3-sulfo-alpha-D-glucosaminyl-[heparan sulfate](n) + adenosine 3',5'-bisphosphate + H+.
Identifier: GO:0008467
Parent terms: is a heparan sulfate sulfotransferase activity
